Gene set: PC(20:5(5Z,8Z,11Z,14Z,17Z)/20:3(8Z,11Z,14Z))
Species: Homo sapiens
Database: Harmonizome dataset HMDB Metabolites of Enzymes
Link: http://www.hmdb.ca/metabolites/HMDB08508
Set type: metabolite
Association: protein-metabolite associations by manual literature curation
Measurement: association by literature curation

Genes (77):
- ATP11A (ATPase phospholipid transporting 11A)
- ATP10D (ATPase phospholipid transporting 10D (putative))
- PLD1 (phospholipase D1)
- ATP11B (ATPase phospholipid transporting 11B (putative))
- LPCAT3 (lysophosphatidylcholine acyltransferase 3)
- ATP8B2 (ATPase phospholipid transporting 8B2)
- ATP8B3 (ATPase phospholipid transporting 8B3)
- PLA2G4D (phospholipase A2 group IVD)
- LPCAT1 (lysophosphatidylcholine acyltransferase 1)
- PLA2G4F (phospholipase A2 group IVF)
- PLTP (phospholipid transfer protein)
- PLA2G12B (phospholipase A2 group XIIB)
- SCGB1A1 (secretoglobin family 1A member 1)
- PLA2G2F (phospholipase A2 group IIF)
- SGMS2 (sphingomyelin synthase 2)
- PLA2G10 (phospholipase A2 group X)
- PLD4 (phospholipase D family member 4)
- PLA2G1B (phospholipase A2 group IB)
- PLA2G5 (phospholipase A2 group V)
- PLD2 (phospholipase D2)
- PLA2G6 (phospholipase A2 group VI)
- PTDSS1 (phosphatidylserine synthase 1)
- PITPNM3 (PITPNM family member 3)
- ATP8B4 (ATPase phospholipid transporting 8B4 (putative))
- PCYT1B (phosphate cytidylyltransferase 1B, choline)
- PLA2G4B (phospholipase A2 group IVB)
- LPCAT2 (lysophosphatidylcholine acyltransferase 2)
- PLA2G15 (phospholipase A2 group XV)
- PLSCR2 (phospholipid scramblase 2)
- PITPNA (phosphatidylinositol transfer protein alpha)
- PLA2G4E (phospholipase A2 group IVE)
- ATP8A2 (ATPase phospholipid transporting 8A2)
- ATP10A (ATPase phospholipid transporting 10A (putative))
- PLSCR3 (phospholipid scramblase 3)
- ARFGAP1 (ARF GTPase activating protein 1)
- CHPT1 (choline phosphotransferase 1)
- LRAT (lecithin retinol acyltransferase)
- PLA2G2A (phospholipase A2 group IIA)
- SGMS1 (sphingomyelin synthase 1)
- PEBP4 (phosphatidylethanolamine binding protein 4)
- LYPLA2 (lysophospholipase 2)
- ABCB4 (ATP binding cassette subfamily B member 4)
- PLSCR5 (phospholipid scramblase family member 5)
- PLCD3 (phospholipase C delta 3)
- APOA5 (apolipoprotein A5)
- PLB1 (phospholipase B1)
- PLSCR4 (phospholipid scramblase 4)
- PLSCR1 (phospholipid scramblase 1)
- LYPLA1 (lysophospholipase 1)
- CEPT1 (choline/ethanolamine phosphotransferase 1)
- PLA2G3 (phospholipase A2 group III)
- PEBP1 (phosphatidylethanolamine binding protein 1)
- PCTP (phosphatidylcholine transfer protein)
- PLD3 (phospholipase D family member 3)
- PITPNM2 (phosphatidylinositol transfer protein membrane associated 2)
- PITPNM1 (phosphatidylinositol transfer protein membrane associated 1)
- PLA2G2D (phospholipase A2 group IID)
- ATP10B (ATPase phospholipid transporting 10B (putative))
- PLA2G2C (phospholipase A2 group IIC)
- PEMT (phosphatidylethanolamine N-methyltransferase)
- CLC (Charcot-Leyden crystal galectin)
- MOGAT2 (monoacylglycerol O-acyltransferase 2)
- PCYT1A (phosphate cytidylyltransferase 1A, choline)
- PLA2G2E (phospholipase A2 group IIE)
- BDH1 (3-hydroxybutyrate dehydrogenase 1)
- ATP11C (ATPase phospholipid transporting 11C (ATP11C blood group))
- PLA2G4C (phospholipase A2 group IVC)
- PLA2G12A (phospholipase A2 group XIIA)
- ATP9A (ATPase phospholipid transporting 9A)
- LCAT (lecithin-cholesterol acyltransferase)
- CHKA (choline kinase alpha)
- PITPNB (phosphatidylinositol transfer protein beta)
- ATP8B1 (ATPase phospholipid transporting 8B1)
- ATP8A1 (ATPase phospholipid transporting 8A1)
- PLD6 (phospholipase D family member 6)
- PNPLA6 (patatin like domain 6, lysophospholipase)
- PLA2G4A (phospholipase A2 group IVA)
